# non-membrane spanning protein tyrosine phosphatase activity

Organism: Candidozyma auris
Source: Gene Ontology annotations
Aspect: molecular function
Evidence codes: IEA electronic annotation

Catalysis of the reaction: non-membrane spanning protein tyrosine phosphate + H2O = non-membrane spanning protein tyrosine + phosphate.

Genes annotated directly (1):
- B9J08_003618: enables, IEA

Identifier: GO:0004726
Parent terms: is a protein tyrosine phosphatase activity
